# Type I transferrin isoform profile

Organism: Homo sapiens
Source: DisGeNET, all sources
Class: Finding

Score 0.1 to 0.3 (16):
- DDOST (dolichyl-diphosphooligosaccharide--protein glycosyltransferase non-catalytic subunit)
- DPAGT1 (dolichyl-phosphate N-acetylglucosaminephosphotransferase 1)
- MPI (mannose phosphate isomerase)
- PGM1 (phosphoglucomutase 1)
- PMM2 (phosphomannomutase 2)
- SSR4 (signal sequence receptor subunit 4)
- DPM1 (dolichyl-phosphate mannosyltransferase subunit 1, catalytic)
- DPM2 (dolichyl-phosphate mannosyltransferase subunit 2, regulatory)
- ALG3 (ALG3 alpha-1,3- mannosyltransferase)
- COG5 (component of oligomeric golgi complex 5)
- ALG6 (ALG6 alpha-1,3-glucosyltransferase)
- DPM3 (dolichyl-phosphate mannosyltransferase subunit 3, regulatory)
- ALG1 (ALG1 chitobiosyldiphosphodolichol beta-mannosyltransferase)
- SRD5A3 (steroid 5 alpha-reductase 3)
- ALG13 (ALG13 UDP-N-acetylglucosaminyltransferase subunit)
- ALG11 (ALG11 alpha-1,2-mannosyltransferase)

UMLS: C1837899
